regulation of excitatory synapse pruning
Homo sapiens, Gene Ontology annotations

Any process that modulates the frequency, rate or extent of excitatory synapse pruning.

Identifier: GO:1905810
Parent terms: is a regulation of synapse pruning
Regulates: regulates excitatory synapse pruning
Aspect: biological process
Evidence codes: IEA electronic annotation; ISS sequence or structural similarity

Genes annotated directly (1):
- KCNK13 (potassium two pore domain channel subfamily K member 13): involved in, ISS; IEA
